Relations of Homo sapiens UBR5 in MSigDB transcription factor motif sets, through Pathway Commons

UBR5 has its expression controlled by ALX1; AR; ARNT; ATF2; CUX1; E2F1; E4F1; FOXN1; FOXO3; FOXO4; GATA1; GATA3; HSF1; IL10; IRF1; LEF1; MAX; MAZ; MECOM; MEIS1; MYC; NFIL3; PDX1; REPIN1; SOX5.
UBR5 has its expression controlled by SRY; STAT3; TGIF1; TLX2; TRAF4; VDR; YY1.